Organism: Homo sapiens
Source: Human Phenotype Ontology gene annotations

Genes with this phenotype in their diseases (4):
- ARPC1B (actin related protein 2/3 complex subunit 1B): platelet abnormalities with eosinophilia and immune-mediated inflammatory disease (OMIM:617718)
- FYB1 (FYN binding protein 1): thrombocytopenia 3 (OMIM:273900, 8/8)
- PTPRJ (protein tyrosine phosphatase receptor type J): thrombocytopenia 10 (OMIM:620484, 2/2)
- WAS (WASP actin nucleation promoting factor): Wiskott-Aldrich syndrome (OMIM:301000, 65/65); thrombocytopenia 1 (OMIM:313900, 3/3)

Phenotype: Decreased mean platelet volume
Average platelet volume below the lower limit of the normal reference interval.
Identifier: HP:0005537
Synonyms: Small platelet size; Small platelets; Small platelets size
Parent terms: is a Abnormal platelet volume
